# post-translational protein targeting to membrane, translocation

Organism: Arabidopsis thaliana
Source: Gene Ontology annotations
Aspect: biological process
Evidence codes: IBA biological aspect of ancestor; IDA direct assay

The process in which a protein translocates through the ER membrane posttranslationally.

Genes annotated directly (1):
- XYLT (beta-1,2-xylosyltransferase): acts upstream of or within, IDA PMID:15686448 | involved in, IBA

Genes annotated directly: involved in, IBA (9):
SEC61 BETA, AT4G24920, AT3G20920, AT3G48570, AT5G60460, AT2G34250, AT5G50460, AT1G78720, AT3G60540

Identifier: GO:0031204
Synonyms: posttranslational protein membrane targeting, translocation; posttranslational protein targeting to membrane, translocation; protein translocation during posttranslational protein targeting to membrane
Parent terms: is a intracellular protein transmembrane transport; part of post-translational protein targeting to endoplasmic reticulum membrane
